# cellobiose catabolic process

Organism: Homo sapiens
Source: Gene Ontology annotations
Aspect: biological process
Evidence codes: IBA biological aspect of ancestor; IDA direct assay

The chemical reactions and pathways resulting in the breakdown of a cellobiose.

Genes annotated directly (1):
- LCT (lactase): involved in, IDA PMID:3929764; IBA

Identifier: GO:2000892
Synonyms: cellobiose catabolism
Parent terms: is a disaccharide catabolic process; is a cellobiose metabolic process
